Organism: Rattus norvegicus
Source: miEAA, miRWalk GO mature

microRNAs (10):
- rno-miR-128-3p
- rno-miR-146a-5p
- rno-miR-24-3p
- rno-miR-290
- rno-miR-298-5p
- rno-miR-29a-3p
- rno-miR-29b-3p
- rno-miR-29c-3p
- rno-miR-30a-5p
- rno-miR-497-5p

microRNA set: GO0031201 snare complex
